# Short Stature, Auditory Canal Atresia, Mandibular Hypoplasia, Skeletal Abnormalities

Organism: Homo sapiens
Source: Rat Genome Database disease ontology annotations
Evidence codes: IAGP association of genotype and phenotype

Genes annotated directly (1):
- GSC (goosecoid homeobox): IAGP from ClinVar; IAGP from OMIM; IAGP from ClinVar PMID:25741868; 1 more

Identifier: DOID:9007856
Synonyms: GSC-related condition; Sams; Short Stature, Auditory Canal Atresia, Mandibular Hypoplasia, and Skeletal Abnormalities; SHORT STATURE-AUDITORY CANAL ATRESIA-MANDIBULAR HYPOPLASIA-SKELETAL ANOMALIES SYNDROME
Parent terms: is a bone development disease
